Organism: Homo sapiens
Source: Harmonizome dataset Pathway Commons Protein-Protein Interactions
Set type: interacting protein
Association: protein-protein associations from low-throughput or high-throughput protein-protein interaction data
Measurement: association by data aggregation

Genes (181):
KIAA1671, TJP2, EIF4ENIF1, MOB1A, PAK4, BICD2, TBK1, ANKZF1, PRKAR1A, SIPA1L3, KIRREL1, PPP1R13B, HERC2, TNRC6B, SIPA1L2, PRKCD, SPICE1, STK4, CYLD, EIF3H, AMOT, CSPP1, SMG6, EPPK1, RBM15,
MCL1, NEDD8, ZNRD2, TJP1, PLEKHG1, CPVL, NCKAP1, RCN1, FKBP9, PLEKHA5, FNIP1, UBR4, CCP110, PLEKHA1, APP, SEC16A, EIF3I, DSTN, MAGI1, GOLGA1, PPP2CB, EIF3C, KIAA1549, SQSTM1, EHD1,
OSBPL3, CNTROB, PATJ, LATS1, PTPN13, SUMO1, PPM1A, PDZD11, CEP152, PTPN14, PUM2, PYGB, VBP1, MSH2, LIN7C, IGBP1, EIF3K, GAK, NIN, PKP4, EIF3L, DIAPH1, MPDZ, GDI2, FLAD1,
C9orf78, EIF3M, AFDN, TBKBP1, ARHGEF12, ECPAS, CPAP, FBXL16, CEP72, EGLN3, PALS1, RNF40, EIF3D, JAK1, NME7, PRKCI, DNAJA3, TCHP, NFAT5, TRPS1, FUBP3, HIPK3, CCDC85C, OSBPL6, FLCN,
MIPOL1, CEP192, EGLN1, PI4KA, RPP14, PLEKHA7, RECQL, UBC, EIF3B, EIF3F, POLE4, TP53BP2, EIF3E, FKBP4, POLE3, IFT122, CSNK1D, STAC, NCKAP5L, AMOTL1, UBA6, OFD1, CEP85, JCAD, IRS4,
AKAP9, USP54, CTTN, RARA, PIK3R4, RNF20, AHCY, CARM1, STXBP4, CTNNB1, POLE, PPM1B, NOTCH1, NFU1, ANAPC1, ENTR1, SSX2IP, ALMS1, EGLN2, LATS2, UBR7, STK3, SARS1, GRIP1, MPHOSPH9,
EIF3A, LGALS3BP, NOTCH2, PDIA4, EIF3G, LNX2, FOXC1, GTF3C4, PARD3, ILF2, MCM4, CGN, GIGYF1, VHL, ARRB2, DOK1, SIPA1L1, CSNK1E, PARP4, DOHH, NINL, SF3A3, PHLDB2, PPP1R12A, RADIL,
IRAK1, ARHGAP21, PLCG1, EML3, SORBS1, LZTS2

Gene set: LIMD1
LIM domains containing 1.  (NCBI Entrez Gene Database, 8994)
Link: http://www.ncbi.nlm.nih.gov/gene/8994
